microRNA set: mmu04370 VEGF signaling pathway
Species: Mus musculus
Database: miEAA, miRWalk Pathways mature

microRNAs (42):
mmu-miR-16-5p, mmu-miR-19b-3p, mmu-miR-1a-3p, mmu-miR-181a-5p, mmu-miR-124-3p, mmu-miR-758-3p, mmu-miR-106b-5p, mmu-miR-301b-3p, mmu-miR-200b-3p, mmu-miR-200c-3p, mmu-miR-20b-5p, mmu-miR-26a-5p, mmu-miR-451a, mmu-miR-362-5p, mmu-miR-24-3p, mmu-miR-93-5p, mmu-miR-541-5p, mmu-miR-9-5p, mmu-miR-20a-5p, mmu-miR-149-5p, mmu-miR-297a-5p, mmu-miR-140-5p, mmu-let-7b-5p, mmu-miR-15a-5p, mmu-miR-324-3p,
mmu-miR-340-5p, mmu-miR-30e-5p, mmu-miR-126a-3p, mmu-miR-141-3p, mmu-miR-101a-3p, mmu-miR-136-5p, mmu-miR-7b-5p, mmu-miR-425-5p, mmu-miR-133a-3p, mmu-mir-29a, mmu-miR-17-5p, mmu-miR-199a-3p, mmu-miR-709, mmu-miR-223-3p, mmu-miR-150-5p, mmu-miR-190a-5p, mmu-mir-137
